# IBMX

Organism: Homo sapiens
Source: DSigDB
Evidence: ChEMBL activity

Targets (2):
- CYP3A4 (cytochrome P450 family 3 subfamily A member 4): AC50 3981.07 nM; Potency 12589.3 nM; Potency 3981.1 nM; Potency 15848.9 nM
- PDE7A (phosphodiesterase 7A)
